GO term: tubulin-tyrosine carboxypeptidase activity
Species: Macaca mulatta
Database: Gene Ontology annotations
Description: Catalysis of the reaction: C-terminal L-alpha-aminoacyl-L-glutamyl-L-glutamyl-L-tyrosyl-[tubulin] + H2O = C-terminal L-alpha-aminoacyl-L-glutamyl-L-glutamyl-[tubulin] + L-tyrosine.
Identifier: GO:0106423
Synonyms: tubulinyl-Tyr carboxypeptidase
Parent terms: is a metallocarboxypeptidase activity
Aspect: molecular function
Evidence codes: IEA electronic annotation

Genes annotated directly (1):
- MATCAP1 (microtubule associated tyrosine carboxypeptidase 1): enables, IEA
